Disease: mild pre-eclampsia
Species: Rattus norvegicus
Database: Rat Genome Database disease ontology annotations
Description: A pre-eclampsia characterized by the presence of hypertension without evidence of end-organ damage, in a woman who was normotensive before 20 weeks' gestation.
Identifier: DOID:10590
Parent terms: is a pre-eclampsia
Evidence codes: ISO sequence orthology

Genes annotated directly (1):
- Gpx3 (glutathione peroxidase 3): ISO PMID:8476834
